Organism: Homo sapiens
Source: Harmonizome dataset Allen Brain Atlas Prenatal Human Brain Tissue Gene Expression Profiles
Set type: tissue
Association: gene-tissue associations by differential expression of gene across tissues
Measurement: gene expression by microarray

High expression (1477):
GRM4 OR10G9 SH2D3A GPR171 MRPS31 DDX3Y SERPINB2 GBX2 KCNK13 HTR3B STARD10 NEGR1 PSTPIP1 LHX9 SLITRK6 FGF10 PGAM5 KRT74 CAB39L DGCR6 HEBP2 ZFP90 LHX2 LURAP1 SLC5A11
ST7L FIGLA KCNK17 PSMD5 OC90 LOC388692 MFF TMCC2 NPBWR2 GDNF PLEKHB1 MCUB ERG28 CTSG TCF7L2 LOC100131471 PNMA8A PRDM9 ENHO AGBL5 ZFP91 ASMTL KITLG ETV7 PCNX3
KRT18P55 AWAT2 RFLNA C1orf53 RIMS2 KLHL30 LINC00324 CHSY1 NAGLU LPA VTCN1 POMGNT1 ZIC5 OPN1SW STK11IP EIF4G2 LHFPL4 DSC1 PLA2G12A NPTXR RAB24 PRKG1 MEG3 KRT18 CSAG1
ZNF774 ANOS1 CLYBL CALM2 ANKRD20A13P SCN8A HOXC11 CLEC1A ZYG11B S100A6 AGXT ARL4C KLK13 ITPKC PP12613 OR2AG2 GGTA1P DGCR6L WNK3 CAMK2N1 ERCC2 LOC440895 CALM3 CALB2 ELFN1
SLC38A8 FBXL15 TRPV4 ANKRD20A8P TTPAL ACTR3C HLA-DQB1 ATG16L2 ZNF826P CYFIP2 SLC17A5 BMPER CSAG4 OR51Q1 C19orf25 MAFG FSTL4 EPHA1 ASPG CDC42EP2 CHIT1 COL10A1 PDXDC2P CELF4 BCO2
ATF7IP2 ATP8A1 JAZF1 SHOX2 CNTN1 LRRC49 C10orf95 GPR65 KRT18P65 SPESP1 PAWR PRRT2 ELANE DNASE2B MMD GABRB1 PEG3 TRH NAPSA RASL10B KCTD4 FBXL22 CYB561A3 CCNI FAAP24
TERF1 UBE2Z XXYLT1 PFKFB1 C20orf203 OTOA N4BP3 MTG2 B3GNT3 ERC2 ARHGAP35 EIF2AK4 SPHAR ANKDD1A TMEM215 FHL2 ZNF214 TLK1 OR2L3 AGBL1 NHERF4 FOXP2 CSRNP3 SUDS3 HCG18
CPNE4 SUPT20HL1 ANKRD30BP2 SETDB2 LOC339803 MCMDC2 RHPN2P1 MAP3K9 ARL6 ZDHHC12 PDGFB NPCDR1 PLXNC1 IFT54 TSGA10 PLAC1 NKD1 ZDHHC8BP JMJD7-PLA2G4B EHBP1L1 GNG8 KLLN SRRM4 SLC39A10 ARMC10P1
KLF11 DENND1A BCL2L13 APEH DZANK1 FAM229B ZSCAN12P1 MESP2 TEX13B RAB3C AGPAT1 RBBP4P1 HSD3B7 MB OCRL BHLHE41 CCNQ H3Y1 FAM86B1 ATP6V1G3 METTL5 IFI27 NOXA1 GCK ARMCX2
LSAMP AP2B1 RPSAP9 LINC00608 CHCHD6 CACNA1I PPP2R2C FAM167A ZP1 TLX2 RAB9B SLITRK3 JCAD SPAG4 DNAH14 WFDC5 TMSB10 CDC42SE2 LINC00315 SYNPO2 OPRL1 APBA1 ANKRD20A11P SYT17 FKBP1B
PLPP2 RPSAP15 DGKD VN1R10P SLC39A2 ZC3H6 GRK5 FBXL9P NUDT16L2P DNAAF10 ZNF704 FNDC4 KCNA2 FUT8-AS1 PROX1 RGS14 HLA-DQA2 SLC35E1 SFMBT2 CDR2L ZNF585B PLPP7 DIXDC1 ADAM2 ICAM4
DKK4 IER3 PEX10 PPIL1 AP3M2 ALKBH8 PIKFYVE DSTYK COMMD1 RNF103 SMIM43 SLC25A32 OLA1 RFPL4A SDHAF4 CDC42BPB ADAM29 ZCCHC17 RPSAP52 CIMAP1A NEK7 LINC00957 IRAG1 SLC25A41 DDHD2
STMN2 CCDC85B PPM1N RAB11FIP2 CENPBD2P C9orf50 ARFGAP1 ARID5B AGAP9 C16orf78 IPO4 CHST5 ZPLD1 CCNQP1 RGS11 SLC16A10 CYP2A6 EBPL C4BPB PIPOX NAGS DUSP6 TRPM6 MTHFD2 DENND1B
ORAI2 BMP4 TENM1 ACTC1 ULK2 ANKRD30BL SPIN3 NF2 GALNT17 DUOXA2 RSPO4 TUFT1 IFT122 TMEM160 OR8D1 AMELY PALM2AKAP2 PPM1J LY6G5C POLR2J2 TMEM147 CEACAM4 FARP2 FOXP1 CYP17A1
ZNF584 SI APOC3 GNAQ KCTD7 NTNG1 RHBG PCDHA5 DPPA2 DALRD3 ANKRD54 FIBCD1 PRKAR2B SLC2A6 LONRF2 C2CD4C EGLN2 CYP4F35P DNAJB8 PRKCD SPATA32 CA9 RIPPLY1 CDKN1C LOC729722
LOC100128364 MPO EID2B MAN2A1 UGCG SLC2A14 SOS1 ANKRD20A12P RCAN3 PIK3R3 CIT COA8 PCDHA1 FBXW5 PCDH10 HLA-DQA1 NKIRAS2 OR5V1 ZIC2 MTNAP1 NLRP6 GPX2 CFAP36 BEX3 CMTM4
PPOX ZNF775 ARL16 FTL KCNJ6 NBR2 NCALD HRH3 AP1S3 KCNS2 PLAC8 MEAF6 GPRASP1 OR2Y1 ASCL4 ABCA6 TONSL POLE4 RHOBTB1 PRICKLE4 CYP11B2 ANKRD30B GPX1P1 CRYGC MCTP2
FAM43A LOC148430 OR1F1 TRIM7 ZMIZ1 CHST13 SLC16A14 PSMA3-AS1 FDPS RARS2 CACNA1G RHOBTB2 DNAJB13 IZUMO4 FBXW11 TELO2 RNF157 LOC100134173 VWA1 ZDHHC4 DNM1P46 CDK3 AGBL4 SLC22A15 SLC37A4
GCNT3 TMEM132A B3GALT4 CEACAM21 LTK CAPN13 FBXL5 PPM1F ADRA1B LRRC4B ARHGAP12 MBNL1 GPAT2 ANKRD20A5P SLC35B4 CARNS1 CIB2 DGKQ SH3BP5L CRYBA2 LRRC18 DCUN1D4 GOLGA8EP AMPH FATE1
IL13RA2 GALR1 CSMD3 MYBPC2 LGMN DCAF8L1 TMEM158 DOK4 TMEM52 PTGES2-DT YPEL5 KCNH4 DESI1 HECW1 MPND DKK2 OAZ3 COPRS OR51D1 ARAP1 LOC729680 MYO16 CIMAP1B SCARF2 NRN1
PI4K2A C1orf141 LINC02716 RAB5B ZBTB46 PRMT6 ACOXL CMSS1 SPINDOC GREM1 PRSS57 MGC39545 CCIN RPL15 FUT1 KANK3 NRXN2 ESYT1 MVB12B PRXL2C RTL9 PRSS47P EFR3B POU2F3 CT47B1
TBKBP1 KMT2C MEF2A PGM2L1 ERLN SLC6A12 TTC39C SH2D6 RABAC1 MAGEA12 P2RX2 RDH10 WDR25 PRMT2 ID4 LRRC75A NAA80 FBXL8 SHROOM2 FNDC8 SYNE3 CHKB DUX4L3 NXPH1 MATN3
CHST9 GLYATL3 DACH2 GOLGA2P7 HACD3 MRPL4 IRAK1BP1 SPATA4 CLPP ESPN ACTA1 GNAO1 MPP7 BSND SPDEF SNAP91 DYNLT2B LINC01205 SSMEM1 TMEM232 TRPM8 TMEM266 TMED10 REV3L TAS2R1
ARFGEF3 GM2A VTN KCNG4 AJM1 TMX4 CBX6 GPRASP2 NEBL MISP NMB SLC17A6 TSNARE1 GABRA4 P2RY14 PRR25 ATF5 SLC27A5 CREG1 SGMS1 RPLP0P2 IL11 CACNA2D3 PTPRJ FGF4
MYO3B SH2D5 DNAH3 ZKSCAN1 TCOF1 WNT3 ENTREP2 POLR2K OAS2 LOC729732 VWA5A CPAMD8 NPPC RUNDC3B HLA-DQB2 PCLO OR52N4 RNF220 UBL4B HBG2 IL17D TXNDC5 ANKMY1 BMS1P20 TRUB1
ZNF542P C5orf24 FAM81B IL24 CENPO ARSG LINC00467 SLC9D1 SLC38A6 PIP4K2B MAOA CHRD TNRC6C ABCC10 VWC2L KRTAP12-1 FGF8 CLDN3 SYN2 BICC1 STYK1 TC2N DOC2GP SLC66A2 NLRP11
TPSAB1 LOC643797 CYP1A1 OR51M1 CFAP144P1 DIS3L PPP4R4 LGALS2 FAM216A IRAG1-AS1 ATP10A GPR152 RFX1 PRR7 MPV17L GGH TRIM68 KPNA4 LRFN5 DEFB126 POLE3 PLXNA1 OR2H1 SBK1 SUN3
TTC8 TPSD1 SPECC1L SS18L1 NEK8 GLRA3 BBS7 ADAMTSL1 UEVLD PKIA TPD52L1 PDGFA FIGNL2 LIN7C CAPRIN2 EEF1A1P24 C1orf220 DLL4 CDK14 PKP1 SLC27A3 NFRKB OPTN TSPY1 NUTF2
DCTD MBOAT4 SIRPB2 CD3D ZC3H12D BRICD5 JAKMIP3 ASXL2 CADM1 LRRC25 FOXF1 FAM161A AP1G2 ROPN1L MYO5A SIGLEC15 VPS4B CSAG3 HIPK1 TP53I3 CTRL CXorf65 HEBP1 RNF139 MRI1
LAMB3 SLC9A7 XKR7 LOC729222 LOC151174 SLC25A47 ZDHHC8 DGCR5 CCDC125 EXTL3 KCNK3 PPY2P DIPK1B MRPS15 GZMK TAL2 SOCS5 CHI3L2 RTP4 TSLIG3A ZIC4 PAK6 SYT13 RFTN1 SH2B3
DPEP3 MAPK13 SYCE1L RINL TOM1L1 METTL8 SMYD2 RPS2P32 LCN1 PIGW C2orf15 PRR32 BDNF GPR180 TOMM40L SHISA6 ASPSCR1 PLA2G2E GGT6 PIP5KL1 MAP3K3 FSD1 ETS2 OR5B21 CHRFAM7A
OR1A1 LZTS3 SLC13A2 HSBP1 TMEM126A PRR5-ARHGAP8 SDCBP2 KSR1 NANS SPATA42 GUCY1A1 POLR1G GDPD4 CEACAM6 LINC01547 TARS1 TTTY13 EOLA1-DT ABHD17AP4 FCHSD1 DHH TOX3 DUS2 RUNDC3A SGTB
ZNF518A FRMD8 LARP4B PIP5K1A SPATA20 TRIB2 BHMT COA7 MTHFS RRAD PRLHR OPRD1 KCTD11 PANK3 SPMIP6 CLCNKB SLC25A15 SLC25A23 LINC00663 RPS2 LOC202181 TRAPPC5 OR13C4 TEKT4P2 AQP7
NAP1L6P SNCA MICU3 TTC19 ANO10 SPEF1 GAL3ST2 RD3 CRIPTO RASEF PWARSN OLIG3 PLA2G5 CALML5 CFAP74 ZCCHC18 PSME3IP1 KRTAP4-6 TDRD9 NMRAL1 TMEM190 DNAJA4 PAQR8 SMARCD3 COPS4
CREBL2 SOST GVINP1 CCDC74B CALML3 CLIC5 GPSM3 TDRD12 TMEM277P WBP1 LOC400590 ABCC8 DUSP13B C16orf82 OR10K2 FHAD1 EEA1 LOC256374 PSMG1 LINC00626 GPA33 OR6C74 LOC441666 CCDC187 LRRK1
SLC25A27 BASP1 LIPI TOGARAM2 KCNA3 BSPRY VN1R1 ICA1L UBE2D1 GOLGA1 DEFB130A LOC392145 GPR153 FOXA1 LY6G6F CBL DMD SRMS TNIP3 SLA2 CD27 H4C3 GJA10 PLEKHG5 UPP1
SPMIP9 ABHD14A URB1-DT TGOLN2 PBX4 HOXB-AS3 OR6Y1 TLN2 HACD1 C2CD2 ZNF271P PES1 FAM95C KIF6 LINC00301 FBXO27 LRRC71 NHLH2 PABPC1 CTBP1 SPI1 CHRNA7 RPLP2 MGA TRHR
GABRG1 PARD6G-AS1 JOSD2 ARHGEF16 ZIM2 WDR38 SQSTM1 MC4R RHOXF2B FLJ32790 SLC12A5 AARSD1 NUAK2 NPFFR2 DNAJC11 PRELID2 FLVCR1 TRARG1 CCDC181 RHBDD3 MAP1LC3C LOC646127 SYT10 CHST2 PKP2
SYNJ1 SPATS1 CAMK1D TNKS ABCC11 ABHD12B TARBP1 COA3 SPTY2D1 MLXIPL SIGLEC11 DNAJC4 GTF2A1 KRAS PROM2 RNGTT SEZ6L IMPG1 OR4K1 DNAH12 CYP51A1 DMRT1 DRD2 IRF5 CARD14
LOC388955 USP29 TMEM106C MARCHF11 IGF1 FAM53A CDC50B RGS19 HEPACAM2 GPRIN2 CSTL1 RRAS2 AIFM2 CLDND2 CHFR HES7 STRBP CNTN5 ZNF416 FBXO36 OR3A2 POMK OR13H1 MIGA1 TSTD1
DMTN LOC344593 KRTAP8-1 TXN CCDC74A SLC22A17 RUNX1T1 CD83 LRRC32 ZDBF2 GADD45GIP1 HAS1 FBXL17 MAP1B MTUS2 GABRA2 PLEKHA1 RGS13 CXorf58 ARHGAP27 LYRM4 C22orf42 KLC3 SPATA13 CRIPTO3
OR8A1 KRTAP19-6 LINC01191 ADGRA1 PLG SLC6A10PB GDF10 ZIC3 MKNK2 SCAPER ABHD17AP3 TPT1-AS1 POLE UCHL1 TCERG1L RAB22A TLCD3A OPN1MW TUSC3 CIMAP3 C20orf204 TSHZ2 RAB27B KCNMB2 PRSS1
XAGE2 SPMIP10 GFPT1 RILPL1 QSOX2 ARMC10 RADX AFF2 AK8 MYL5 NSUN5P1 LRRC28 LYPD6B FEM1B RIIAD1 GLIS2 GPRIN3 DEFA5 MBD4 RPEL1 IGHG4 LOC390760 PPP1R9A EEIG2 TPK1
OR5F1 PTPRG UBQLN4 CHRNA4 TBC1D10B TNNT3 UPF2 ATG9A SLC35D4 ARHGEF7 ARHGAP27P1 GPR52 SLAMF7 PRKACB LOC100132261 AGO2 PTPN22 IL15RA PPP1R3E PCDHGB2 LACTBL1 SMAP1 PRSS2 TTC24 AMH
AP1B1 SELENOM EIF4G3 TNFSF12 TLDC2 DPEP1 CRYBG2 MATN1 FLJ13224 FZD10-AS1 CDKN2A-AS1 HOXB9 DENND1C MAB21L3 OR5K4 ZC3H14 JHY BCAR4 FIG4 COQ5 ATP8A2 MAST3 ZNF91 SNTB1 LOC100288929
MTURN CCNB3 MESP1 DNAAF3 PLB1 LOC100132304 SLC25A5-AS1 NKRF FAM149B1 CIMIP6 CRLF2 CDR2 STK16 DHX36 ZNF284 CEBPE PTS IGSF21 SGCZ SHC1 AMPD2 GGT7 CDH15 CCDC106 ATP6V0A1
FAM53C ALDH3B2 UNC5B CELF6 AADAC STARD3NL GAN DNAH9 FGF19 LOC157562 TUBA1B IFT22 LINC00307 FAR2P1 ADARB2-AS1 GALNT14 AGL FRY TMEM222 COX18 TXNRD3 MROH2A MGC16025 INSYN2A ATP9A
GFPT2 RNF216 CHCT1 RND2 ACTL7A RGS9 DHRS11 KLHL40 KCNK10 LOC414300 KLHDC8A BAGE4 PRTN3 RHOXF2 FZD6 RPLP0 NRXN1 ANTKMT STOML3 FHIP2A SAMD15 MUC20 TSR3 S100A5 DMGDH
FNDC11 CCDC148 HPCAL4 OR10G3 SPINT2 ZMAT3 FRS3 PLEKHA7 ROBO1 OR4F3 MYOT FOXI2 CCDC17 DTNBP1 STOML1 PCDHB6 MLNR WIF1 PCDH17 TENT5A MYC TMEM169 DOK7 SPART-AS1 HAX1
TAFA4 RGPD1 CLDN16 UBC RAD21 MYL6B SH3BP4 SIAE EEF1A1 CHST1 HBG1 KRT19 REG3A CEP164 SBF1 PPIP5K2 MSLNL FAM20B FAM182B PMS2 LRRC23 WTIP PGLYRP4 BET1L KLHL13
SLMAP RPS16 CFAP92 MINDY2 FMNL1 VARS2 PDZRN4 SCN1A IYD FAM13B HSPB9 ZBTB4 NQO1 TSACC PRR19 PPM1H SH3PXD2B HLA-DRA DRC1 FGF9 TMEM63B IFRD2 ADAMTSL4 SYT9 NFU1
CFAP206 CFAP144 MADCAM1 M1AP MBD1 MPI GOLGA8IP CYB561 CERS6 RTP1 EFNB3 ISM1 PRRT4 MMAB TSC22D2 OR2K2 BAALC CYP2A13 SPRR3 RTL6 PRKN ABCA5 ACHE TMEM233 SLC7A1
LMLN BMP2 TRPC7 KRT81 CRYBB3 SRSF8 LY6H MYRF-AS1 MAP3K1 KLB NMS MAP6D1 ABCF3 SYTL1 DNAJC14 TOX2 USE1 PDE6G RAB6A XKR4 GAS7 PRR29 PCDHA3 PRKAR2A SHF
ADAMTS16 PCED1A LIN28A CAPN1 ASZ1 FADS3 CACNA1A TRAPPC2L ERG ABHD17A PRSS3P2 PARP8 SPINK7 RASGRP3 CCDC30 TMED3 C19orf12 OR10R2 GUCY2D VASN MESTIT1 RPS6KA4 EPS8L1 SLC35H1 EGFLAM
KLHL42 FAM204A CHAT SCMH1 WWP2 ZDHHC22 TXNDC16 CPNE9 MED24 SMCO2 METTL2B ESRP2 MATN2 IDS SLC22A16 UROS ADCY5 KLF12 RGL2 WDR1 SLX4IP PATE2 MARK2 ESM1 GLRX3
ALDH3A2 LINC00999 GABRR3 LOC100128979 LOC730110 SCAI ELAPOR2 RORA OR4D11 ING5 SLC25A2 FBXO9 DBX1 SCN2B SPTLC2 ATMIN ZIC1 DCST1 FAM9B CYP46A1 ST8SIA2 CFAP61 XK HBBP1 PLA2R1
TMEM91 ICAM5 SLC22A10 CIMIP2A KAT2A PRSS3 TAAR6 TMEM61 ZNF264 SLC39A13 SLCO4A1 ZNF853 OPRK1 APCS RXFP3 RSRC1 AIPL1 SCGB1C1 NPHS1 NMUR2 LAMA4 SLC2A11 SEPTIN6 NCBP2 GABRA6
CA11 KCNJ14 DDAH1 TNK2 PRR35 TTLL13 GAREM2 RNLS GLO1 CGA PSTK NOD2 EPDR1 UAP1L1 RAB7A PRRG2 MECR NR2F6 CDKL1 MRAP USP34 CLCN6 CRMA ELOVL6 CFAP107
DSEL FAM120B ACSBG2 ME3 ZFHX3 DNAJC17 CTIF ZDHHC14 LINC01587 SMC6 LPCAT2 PABPC5 PINK1 R3HDM1 LOC653602 HIP1 QRFPR BACE2 MYH7 SLC29A2 PRLH CRB3 EBF4 LOC100130285 AQP4-AS1
PLCD3 KDELR1

Low expression (148):
TRIM61, KIZ, ELL2, CZIB, HEATR1, UNC13B, GFM1, SASS6, LARGE1, NSRP1, SMIM7, ZNF516, STX8, KCNS3, TCIM, PRKD1, TMEM167B, SLC16A2, PPP1R15B, TSHZ3, SPR, TLE4, EEF1AKMT1, MTHFSD, CCDC102B,
IDE, PARP11, TMX3, CDC5L, PDCL, COG8, COG2, CCDC47, PC, MACROD1, ZBTB2, ELP3, PECR, APTX, H2AC20, AP5M1, THYN1, HSPA4, MRPL58, C19orf53, RPP14, ZNF615, ANXA4, ARHGAP17, CLHC1,
SPSB1, ZNF432, ETV1, TMA16, RIGI, SPART, GEMIN8P4, MINAR1, ZNF792, NCAPG2, NPHP3, PROSER2, GSE1, SDE2, AP3M1, LZTS1, SLC8B1, LINC00900, OTUD3, TP53BP2, ABRACL, FSAF1, MIR9-2HG, METTL23, CFD,
GNB4, NVL, KRIT1, IARS2, ALDH16A1, SKA2, ZW10, TIMM21, DNAJC9, CORO2B, LOC644135, ZNF433, C6orf47, FIP1L1, WDR53, HHIP-AS1, EIF5A2, LDAH, SLC39A4, POPDC1, RAB39A, CCDC93, TAF1, ENTPD7, SRP14P1,
EPHX4, LAPTM4A, FMC1, SLU7, STAT1, TRMT44, MAGOHB, TNFRSF14, CHST11, CRYGS, TRUB2, FAM13A, FKBP7, BET1, DEPP1, TPP2, ZNF135, KIF16B, TRAF3IP2-AS1, MEIS1, PGRMC2, MEIS2, GATAD2A, MITD1, HELB,
ZRSR2, AKAP7, ZSCAN5A, ZNF277, EGR2, C14orf119, GREB1L, CNPY3, DAAM2, SLC39A9, SRD5A3, GSTT2, TRIAP1, ITFG2, FBXO38, SAP30L, ICAM3, CBR3, FCSK, TOGARAM1, ABCD2, RRP1B, GLRX

Gene list: caudal subdivision of paraventricular nucleus
